# mitotic cytokinesis

Organism: Macaca mulatta
Source: Gene Ontology annotations
Aspect: biological process
Evidence codes: IBA biological aspect of ancestor; IEA electronic annotation

A cell cycle process that results in the division of the cytoplasm of a cell after mitosis, resulting in the separation of the original cell into two daughter cells.

Genes annotated directly: involved in, IEA (27):
ANK3, BBS4, CENPA, CEP55, CHMP4B, CIT, CUL7, IER3IP1, KIF20A, KIF4A, KIF4B, LZTS2, MAP9, MITD1, PLK1, PPM1J, RAB35, RHOA, RHOB, RHOC, SNX18, SNX33, SNX9, SPAST, SPTBN1,
TRIM36, ZFYVE26

Genes annotated directly: involved in, IBA (8):
MYH14 RTKN ROCK2 H9H3J4 MYH10 ANLN BIRC5 ROCK1

Genes annotated directly: involved in, IBA; IEA (8):
- JTB (jumping translocation breakpoint)
- EFHC1 (EF-hand domain containing 1)
- ECT2 (epithelial cell transforming 2)
- INCENP (inner centromere protein)
- RACGAP1 (Rac GTPase activating protein 1)
- PDCD6IP (programmed cell death 6 interacting protein)
- NUSAP1 (nucleolar and spindle associated protein 1)
- UNC119 (unc-119 lipid binding chaperone)

Further genes annotated to more specific terms (26):
IQGAP3, VPS4B, MTMR4, KLHDC8B, IST1, ARF1, CHMP3, CHMP4C, CHMP6, TM9SF1, A0A1D5QK65, SPART, MTMR3, IQGAP1, A0A5F8A6J7, CHMP1B, IQGAP2, CHMP4A, CHMP5, SNTB2, CNTROB, CHMP2A, CHMP7, ZFYVE19, VPS4A,
CHMP2B

Identifier: GO:0000281
Synonyms: cytokinesis after mitosis
Parent terms: is a cytoskeleton-dependent cytokinesis; is a mitotic cell cycle process
Child terms with annotated genes: mitotic cytokinetic process (33)
